Organism: Homo sapiens
Source: DisGeNET, all sources
Class: Disease or Syndrome

Score 0.1 to 0.3 (28):
ELANE, CTSC, ITGB2, CD40LG, LYST, COL3A1, CYBA, CYBB, GFI1, IL1B, KRT6A, NCF2, NCF4, OCRL, PLG, SRP54, STAT3, TNF, TSC1, TSC2, ALMS1, TCIRG1, B4GALT7, SAMD9, FERMT1,
CYBC1, SLC6A19, NCF1

Score below 0.1, mostly text-mined (124):
- IL6 (interleukin 6)
- MMP8 (matrix metallopeptidase 8)
- IL17A (interleukin 17A)
- CRP (C-reactive protein)
- IL10 (interleukin 10)
- MMP9 (matrix metallopeptidase 9)
- MPO (myeloperoxidase)
- TNFSF11 (TNF superfamily member 11)
- BOP
- AHSG (alpha 2-HS glycoprotein)
- ANXA1 (annexin A1)
- CSF1 (colony stimulating factor 1)
- DEFB1 (defensin beta 1)
- HIF1A (hypoxia inducible factor 1 subunit alpha)
- HMGB1 (high mobility group box 1)
- IL1A (interleukin 1 alpha)
- IL1RN (interleukin 1 receptor antagonist)
- IL11 (interleukin 11)
- IL18 (interleukin 18)
- PI3 (peptidase inhibitor 3)
- TGFB1 (transforming growth factor beta 1)
- TLR4 (toll like receptor 4)
- NLRP3 (NLR family pyrin domain containing 3)
- ACACA (acetyl-CoA carboxylase alpha)
- ADAM8 (ADAM metallopeptidase domain 8)
- AGTR1 (angiotensin II receptor type 1)
- AHR (aryl hydrocarbon receptor)
- CASP1 (caspase 1)
- CBS (cystathionine beta-synthase)
- CGA (glycoprotein hormones, alpha polypeptide)
- CCR4 (C-C motif chemokine receptor 4)
- CCR6 (C-C motif chemokine receptor 6)
- CST3 (cystatin C)
- DEFB4A (defensin beta 4A)
- ECE1 (endothelin converting enzyme 1)
- ESR1 (estrogen receptor 1)
- FCN2 (ficolin 2)
- FOLR1 (folate receptor alpha)
- GCHFR (GTP cyclohydrolase I feedback regulator)
- OPN1MW (opsin 1, medium wave sensitive)
- GOLGB1 (golgin B1)
- HGF (hepatocyte growth factor)
- HSPD1 (heat shock protein family D (Hsp60) member 1)
- IFNG (interferon gamma)
- IL2RA (interleukin 2 receptor subunit alpha)
- IL4 (interleukin 4)
- IL12A (interleukin 12A)
- IL13 (interleukin 13)
- ISG20 (interferon stimulated exonuclease gene 20)
- ITGAL (integrin subunit alpha L)
- ITGAM (integrin subunit alpha M)
- KRT19 (keratin 19)
- LPO (lactoperoxidase)
- LTA (lymphotoxin alpha)
- LYZ (lysozyme)
- CXCL9 (C-X-C motif chemokine ligand 9)
- MMP1 (matrix metallopeptidase 1)
- MMP13 (matrix metallopeptidase 13)
- MNAT1 (MNAT1 component of CDK activating kinase)
- MT-CO2 (mitochondrially encoded cytochrome c oxidase II)
- NOS2 (nitric oxide synthase 2)
- PAM (peptidylglycine alpha-amidating monooxygenase)
- PF4 (platelet factor 4)
- PROS1 (protein S)
- HTRA1 (HtrA serine peptidase 1)
- PTGS2 (prostaglandin-endoperoxide synthase 2)
- PTHLH (parathyroid hormone like hormone)
- RELA (RELA proto-oncogene, NF-kB subunit)
- S100A2 (S100 calcium binding protein A2)
- S100A9 (S100 calcium binding protein A9)
- S100A12 (S100 calcium binding protein A12)
- CCL2 (C-C motif chemokine ligand 2)
- CCL3 (C-C motif chemokine ligand 3)
- SELE (selectin E)
- SLC2A1 (solute carrier family 2 member 1)
- SPIB (Spi-B transcription factor)
- SYT1 (synaptotagmin 1)
- ADAM17 (ADAM metallopeptidase domain 17)
- TRB (T cell receptor beta locus)
- TRBV20OR9-2 (T cell receptor beta variable 20/OR9-2 (non-functional))
- TGM2 (transglutaminase 2)
- TIMP1 (TIMP metallopeptidase inhibitor 1)
- TLR2 (toll like receptor 2)
- VDR (vitamin D receptor)
- VEGFA (vascular endothelial growth factor A)
- BHLHE40 (basic helix-loop-helix family member e40)
- CDK5R1 (cyclin dependent kinase 5 regulatory subunit 1)
- SMC3 (structural maintenance of chromosomes 3)
- PDLIM7 (PDZ and LIM domain 7)
- BMS1 (BMS1 ribosome biogenesis factor)
- OGA (O-GlcNAcase)
- PADI2 (peptidyl arginine deiminase 2)
- NT5C2 (5'-nucleotidase, cytosolic II)
- JMJD6 (jumonji domain containing 6, arginine demethylase and lysine hydroxylase)
- PADI4 (peptidyl arginine deiminase 4)
- KLHDC2 (kelch domain containing 2)
- PART1 (prostate androgen-regulated transcript 1)
- LRIT1 (leucine rich repeat, Ig-like and transmembrane domains 1)
- SMR3A (submaxillary gland androgen regulated protein 3A)
- APOBEC3C (apolipoprotein B mRNA editing enzyme catalytic subunit 3C)
- TRBV16 (T cell receptor beta variable 16)
- TRBV7-9 (T cell receptor beta variable 7-9)
- TRBC1 (T cell receptor beta constant 1)
- DELEC1 (deleted in esophageal cancer 1)
- FOXP3 (forkhead box P3)
- HSPA14 (heat shock protein family A (Hsp70) member 14)
- CRCT1 (cysteine rich C-terminal 1)
- NLRP2 (NLR family pyrin domain containing 2)
- DEFB103B (defensin beta 103B)
- RETN (resistin)
- GORASP1 (golgi reassembly stacking protein 1)
- WNK1 (WNK lysine deficient protein kinase 1)
- USB1 (U6 snRNA biogenesis phosphodiesterase 1)
- SHCBP1 (SHC binding and spindle associated 1)
- IL17F (interleukin 17F)
- CDCA5 (cell division cycle associated 5)
- IL34 (interleukin 34)
- AMTN (amelotin)
- DEFB103A (defensin beta 103A)
- OPN1MW2 (opsin 1, medium wave sensitive 2)
- DEFB4B (defensin beta 4B)
- OPN1MW3 (opsin 1, medium wave sensitive 3)
- UPK3B (uroplakin 3B)
- MTCO2P12 (MT-CO2 pseudogene 12)

Disease: Gingivitis
UMLS: C0017574
